GO term: regulation of progesterone biosynthetic process
Species: Sus scrofa
Database: Gene Ontology annotations
Description: Any process that modulates the frequency, rate or extent of progesterone biosynthetic process.
Identifier: GO:2000182
Synonyms: regulation of progesterone anabolism; regulation of progesterone biosynthesis; regulation of progesterone formation; regulation of progesterone synthesis
Parent terms: is a regulation of ketone biosynthetic process; is a regulation of hormone biosynthetic process; is a regulation of steroid biosynthetic process
Regulates: regulates progesterone biosynthetic process
Child terms with annotated genes: negative regulation of progesterone biosynthetic process (1)
Aspect: biological process
Evidence codes: IEA electronic annotation

Genes annotated directly (2):
- DGKQ (diacylglycerol kinase theta): involved in, IEA
- EGR1 (early growth response 1): involved in, IEA

Further genes annotated to more specific terms (1):
PRL
